Transcription factor: NR1H4 (nuclear receptor subfamily 1 group H member 4)
Species: Homo sapiens
Database: ChEA3 tissue library, upper GI
Content: genes co-expressed with the factor in samples of this tissue

Co-expressed genes (300):
PLA2G12B OTC CPS1 SLC2A2 APOC3 SI MEP1A MTTP MUC3A CDH17 NR1I2 ACE2 CLCA1 BTNL3 MOGAT2 ISX DMBT1 TMEM82 CDHR5 NKX6-3 MYO1A PDX1 CLDN2 APOA4 ANPEP
APOA1 GPA33 AGXT2 SLC28A1 RPL7P52 MUC13 KIF12 FABP1 ENPP7 NHERF4 MUC17 SOAT2 GJB1 ALPI PHB1P15 CDHR2 DDC ALDOB CALR4P SLC6A19 MIA-RAB4B NME8 RPS24P12 CFI CFTR
RBP2 GIP PABPC1L2B RP5-849L7.1 RPS2P41 FADS2B APOB SH2D4B TRIM31 HNF4A GPR149 AQP10 HSD3B2 CIR1P2 C5orf52 KCNK16 IZUMO3 KISS1R DEFB119 ERICH4 CTA-125H2.3 RP3-510O8.3 SLC5A9 AMD1P2 NF1P11
CLIC5 HAUS6P2 OR5AC4P RPL7P55 RP11-407N17.3 OR10G6 OR10H3 MGAM2 ZNF479 RP11-359I18.1 ARHGAP42P3 RP11-126O22.4 RHO RP11-528A10.2 NKX2-5 OR4A43P IL22 RP11-389C8.1 OR2X1P RP11-58A17.2 AP000445.1 KIF4CP RPL6P9 AC090283.3 ZNF92P2
RP11-548K12.12 RP3-416J7.1 PAGE3 HSPD1P21 CCDC54 PRELID3BP1 UBE2V2P3 NF1P4 RPL12P22 OR2H4P TUBB8P9 FCRL4 BRD7P6 RFPL4AP6 RP11-192B18.1 RP11-98P2.1 NPM1P10 LL22NC03-88E1.18 TMEM225 PPATP2 HABP2 RP11-546B8.6 CFTRP3 PSMC1P12 OR4A7P
TCHHL1 RP11-33E15.1 RP11-126O22.2 LSM6P2 SLC15A1 ABCC12 AOC1 FRAS1 ARSH RP11-49I11.3 CA5AP1 AC115617.2 AQP12B OCM SERPINA1 ERAS ADGRA2 UGT2A3 MLN RPS24P6 FZD5 UNC5CL RBMX2P2 RPL6P12 MYO15B
ABCG8 MYO7B CHGA RP11-548K12.13 SATL1 FEV RP13-210D15.8 TCP11X1 ZAN SULT1B1 ONECUT2 GABRG1 CGN ZSCAN5C RP11-304C16.3 LRRC37A14P BOLA3P4 AHSG BRD7P1 KRT20 ADAMDEC1 HKDC1 AFP TSPAN8 ADRA2A
ANXA13 ACE VIL1 SLCO6A1 RP11-493E3.1 KRT18P22 SRRM1P3 HMX3 RP11-61D1.3 EPS8L3 KCNU1 RP6-22P16.1 HAO1 GC SERPIND1 USP17L6P RP11-420K14.6 GOLM1 FRMD7 SLC39A5 SERPINA6 SULT1C2 RPL6P21 KLRF2 RPSAP2
LCT CTD-2224J9.8 OR52N4 INS SERPINF2 OR4F5 PKMP1 ITIH2 TGM4 MYH3 AMBP LL0XNC01-16G2.1 RP11-143N13.3 SLC16A14P1 RP11-1072C15.7 ARL2BPP6 UNC93A TOPORSLP EIF3LP3 RP11-93I21.2 MTND4P20 SPMAP1 RP6-166C19.22 SRRM2 HEATR9
CLRN3 RP11-100N3.2 IL4 IMMP1LP3 KRT8P43 APOA2 ARHGAP36 RPS17P15 EEF1B2P5 RP11-115D7.3 CEACAM18 KRT18P16 HSPA8P17 FYTTD1P1 RP11-60C6.3 RPS26P49 RNF6P1 GIMAP1-GIMAP5 COX5BP2 SERPINC1 KRT18P8 FRG2JP OR7D1P GNAI2P2 CTC-461H2.3
AC007386.3 RP11-609L23.2 RP11-216M21.4 THUMPD1P1 ZNRF4 RP11-336N8.1 HNRNPCP10 NLRP9P1 IGBP1P4 CTD-2313N18.8 RP11-497J7.1 IGLV3-12 AC005477.1 RP11-203L2.3 PRMT1P1 OR2A2 RP11-586E1.1 COL27A1 ZFAND6P1 RP11-142L4.2 TUBB4BP2 RPL13AP TF P2RX1 GOLGA2P8
ITLN1 RPSAP33 CTAGE3P C2orf72 HMGB3P19 PRSS46P PTGDR SLC4A4 MMP27 FCER2 NUDT19P4 RP11-474C8.3 DDX17 TRIM53AP RP11-144O23.8 EGF ACTG2 AC025750.7 RPL21P24 ALB RPL34P3 OR11H1 APOH PBLD TMPOP1
